Pathway: desmosterolosis pathway
Species: Homo sapiens
Database: Rat Genome Database Pathway Ontology annotations
Description: A rare autosomal recessive disorder likely resulting from alteration in cholesterol metabolism. Desmosterol, a precursor of cholesterol, is present in elevated amounts.
Identifier: PW:0002106
Synonyms: desmosterolosis disease pathway
Parent terms: is a inborn error of lipid metabolism pathway
Evidence codes: EXP inferred from experiment

Genes annotated directly: EXP from SMPDB (22):
SQLE, MSMO1, FDFT1, SC5D, LIPA, SOAT1, IDI1, LSS, PMVK, FDPS, CYP51A1, NSDHL, MVK, ACAT2, MVD, TM7SF2, GGPS1, DHCR24, HMGCR, HSD17B7, EBP, HMGCS1
